Organism: Homo sapiens
Source: DisGeNET, all sources
Class: Disease or Syndrome

Score below 0.1, mostly text-mined (19):
IL5, IL10, SOSTDC1, GPT2, RNASE13, CALR, FCGR2A, FKBP4, GSTA1, HLA-DQA1, HNF4A, HSPD1, IL2, IL4, IL13, LRP2, RALA, MCF2L, HPGDS

Disease: Onchocerciasis
UMLS: C0029001
